Organism: Homo sapiens
Source: miEAA, GO Annotations indirect mature

microRNAs (43):
hsa-miR-7156-3p hsa-miR-616-5p hsa-miR-4488 hsa-miR-373-5p hsa-miR-1-3p hsa-miR-4786-5p hsa-miR-885-3p hsa-let-7e-5p hsa-miR-183-5p hsa-miR-8485 hsa-miR-1237-5p hsa-miR-4447 hsa-miR-4697-5p hsa-miR-216a-5p hsa-miR-6516-5p hsa-miR-195-3p hsa-miR-760 hsa-miR-4762-5p hsa-miR-6872-3p hsa-miR-6892-3p hsa-miR-6795-5p hsa-miR-6722-5p hsa-miR-371a-5p hsa-miR-30e-3p hsa-miR-197-3p
hsa-miR-5047 hsa-miR-30d-5p hsa-miR-505-3p hsa-miR-148a-5p hsa-miR-7109-5p hsa-miR-372-5p hsa-miR-30a-5p hsa-miR-652-3p hsa-miR-16-2-3p hsa-miR-371b-5p hsa-miR-4472 hsa-miR-4660 hsa-miR-6887-5p hsa-miR-6885-5p hsa-miR-4290 hsa-miR-328-5p hsa-miR-1301-3p hsa-miR-92a-2-5p

microRNA set: microprocessor complex (GO:0070877)
